Organism: Homo sapiens
Source: CellMarker 2.0
Tissue: Lung
Condition: normal

Marker genes (6):
- MUC5AC (mucin 5AC, oligomeric mucus/gel-forming): experiment (PMID 32109386)
- MUC5B (mucin 5B, oligomeric mucus/gel-forming): experiment (PMID 33657410)
- PIGR (polymeric immunoglobulin receptor): experiment (PMID 32246845)
- SCGB1A1 (secretoglobin family 1A member 1): experiment (PMID 32246845); review (PMID 33859634)
- VMO1 (vitelline membrane outer layer 1 homolog): experiment (PMID 32246845)
- XBP1 (X-box binding protein 1): experiment (PMID 32246845)

Cell type: Goblet cell, Lung
Cell Ontology: CL:0000160
Papers: In Vitro and In Vivo Development of the Human Airway at Single-Cell Resolution. Developmental cell 2020 (PMID 32109386) | SARS-CoV-2 receptor ACE2 and TMPRSS9 are primarily expressed in bronchial transient secretory cell. The EMBO journal 2020 (PMID 32246845) | COVID-19 immune features revealed by a large-scale single-cell transcriptome atlas. Cell 2021 (PMID 33657410) | Disparate Interferon Signaling and Shared Aberrant Basaloid Cells in Single-Cell Profiling of Idiopathic Pulmonary Fibrosis and Systemic Sclerosis-Associated Interstitial Lung Disease. Frontiers in immunology 2021 (PMID 33859634)
